Life stage: 173 min post first-cleavage Ce
Species: Caenorhabditis elegans
Database: WormBase development annotations
Description: The time period encompassing the 173rd minute post first cleavage at 20 Centigrade with respect to Sulston's lineage tree.
Identifier: WBls:0000284
Parent terms: is a occurrent; is a C. elegans life stage occurring during gastrulation; part of gastrulating embryo Ce

Genes expressed at this stage: WBPaper00040986 (100):
pgp-2, dhhc-10, die-1, R144.3, glp-1, hnd-1, B0310.2, his-72, nfyb-1, sup-37, egl-27, ceh-27, pbrm-1, nhr-68, lin-1, tbx-11, dsl-1, nob-1, isw-1, lin-11, ceh-43, lin-13, nhr-171, tbx-38, nhr-49,
sdz-28, nhr-25, elt-2, C25D7.10, moe-3, nhr-57, F21D5.9, hlh-1, dpl-1, mml-1, eef-1A.1, lir-2, nhr-2, attf-4, zip-9, tlp-1, attf-2, tps-2, gadr-1, swsn-7, dpy-31, rbm-26, pgp-3, mep-1, sdz-38,
pes-1, T22C8.3, nhr-69, nhr-79, ZK185.1, pha-4, fkh-4, lsy-27, vab-7, ref-2, ceh-6, madf-10, hlh-3, end-1, hlh-16, lin-26, F16B12.6, mel-28, ceh-36, eor-1, cnd-1, alr-1, unc-130, mir-57, lin-32,
pax-3, myrf-2, irx-1, hmg-11, nhr-23, elt-6, sdc-2, ceh-21, sma-9, ceh-41, saeg-2, pal-1, ref-1, tbx-8, C50F7.5, hmg-1.2, skr-8, egl-5, pros-1, sea-1, cwn-1, lin-39, aptf-4, cdc-5L, hsp-3
